increased pilomatricoma incidence
Mus musculus, Mouse Genome Informatics, Mammalian Phenotype annotations of single-gene genotypes

greater than the expected number of neoplasms that arise from hair matrix cells occurring in a specific population in a given time period; pilomatricoma is an encapsulated tumor containing irregularly shaped, lobules of cells separated by fibrovascular connective tissue stroma; two distinct cell populations comprise this tumor, basaloid cells with scant cytoplasm located towards the periphery and the ghost (or shadow) cells occupying the central portion

Identifier: MP:0002013
Parent terms: is a increased skin tumor incidence

Genes whose perturbation gives this phenotype (1):
- Apc (APC, WNT signaling pathway regulator): Apc<M1Tno>/Apc<+> PMID:23551873
